Organism: Homo sapiens
Source: DisGeNET, all sources
Class: Neoplastic Process

Score 0.3 or more (19):
- NF2 (NF2, moesin-ezrin-radixin like (MERLIN) tumor suppressor)
- AKT1 (AKT serine/threonine kinase 1)
- BAP1 (BRCA1 associated deubiquitinase 1)
- SMARCB1 (SWI/SNF related BAF chromatin remodeling complex subunit B1)
- PDGFB (platelet derived growth factor subunit B)
- SMARCE1 (SWI/SNF related BAF chromatin remodeling complex subunit E1)
- PTEN (phosphatase and tensin homolog)
- SUFU (SUFU negative regulator of hedgehog signaling)
- MLLT10 (MLLT10 histone lysine methyltransferase DOT1L cofactor)
- WRN (WRN RecQ like helicase)
- PGR (progesterone receptor)
- SMO (smoothened, frizzled class receptor)
- TRAF7 (TNF receptor associated factor 7)
- KLF4 (KLF transcription factor 4)
- CST3 (cystatin C)
- CSTB (cystatin B)
- CTSL (cathepsin L)
- HES1 (hes family bHLH transcription factor 1)
- ALAD (aminolevulinate dehydratase)

Score 0.1 to 0.3 (28):
PIK3CA DNMT1 ARMC5 KRIT1 NF1 CHEK2 CDKN2A EGFR ESR1 GNAS LMNA MKI67 MMP9 MN1 NTHL1 SDHB SDHC SDHD SST TERT TP53 VEGFA SEC23B PDCD10 EPB41L3
MIB1 CCM2 KLLN

Score below 0.1, mostly text-mined (587):
ERBB2, LOC110806263, SSTR2, CTNNB1, EGF, IGF2, MMP2, PIK3CB, PIK3CD, PIK3CG, STAT3, CTSB, MEN1, PLAU, TP73, CD274, AZIN2, GADL1, CASP3, IL6, MTHFR, PTGS2, TIMP1, ARHGAP24, AQP4,
CCND1, BCL2, CASP8, CD44, FGF2, MTOR, GSTT1, HTC2, MB, MDM2, MIA2, MGMT, ABCB1, MAPK1, MAPK3, S100B, TGFA, TIMP3, NDRG2, H3P10, ACTB, AP1B1, APC, AQP1, ASL,
ATM, BCR, CD34, CDH1, CDKN2C, EDN1, EPHB2, FOS, GSTP1, HOXA9, TNC, IGF1, LEPR, MCM7, MTRR, MYC, ODC1, PCNA, PDGFRB, PLAUR, PLG, PTPRJ, S100A1, SFRP1, SPP1,
TGFB1, TGM2, TIMP2, TOP2A, XRCC1, PRDM2, HPGDS, MEG3, ACKR3, MIR29C, AP2B1, AHR, ALPL, ANPEP, BIRC5, FAS, AR, BRCA1, BSG, CA9, CAV1, CCK, CCND2, CD68, CDKN2B,
CFL1, CKS2, CSF2, CTAG1B, CYP2D6, DCC, EDNRB, EIF4A2, EPB41, ERBB3, ETV6, FGF9, FGFR3, FOXM1, GFAP, GJA1, GNRH1, NR3C1, GSTM1, HIF1A, IGFBP5, IL1B, KDR, LAMC2, STMN1,
LGALS3, SMAD4, MCM2, MIF, MLH1, KMT2A, MSH2, MT-CO2, MUC1, MYCN, NOS2, NOTCH1, NOTCH2, PDCD1, POLR2A, PON1, PTGDS, PTN, PTX3, RAC1, RB1, RPS6KB1, CCL2, CXCL12, SPARC,
STAT6, TAT, THBS1, UBE2D1, UBE2I, VIM, XRCC3, YWHAZ, CXCR4, MAFK, RAD54L, PTTG1, NHERF1, EEF1E1, ZNF197, DLC1, YAP1, TXNIP, IGF2BP1, CXCR6, RASSF1, CADM1, ATRAID, LAMTOR1, CXCL16,
WNK2, CD276, MINDY4, TCHP, PRAP1, TPPP2, CTAG1A, MIR200A, MIR219A1, MIR224, H3P12, MTCO2P12, A1BG, NAT2, ABCA2, ADCYAP1R1, JAG1, AGTR2, ALDH1A1, ALDH1A3, ALOX5, ANG, APOA1, APOE, KLK3,
AQP5, AREG, ARNT, STS, ATP5F1B, BCL6, BMP4, BRAF, BRCA2, C1QBP, CAPN5, CALCA, CALM1, CALM2, CALM3, CAPN1, RUNX3, CBS, CCKAR, CCKBR, CCNB1, CD8A, CD9, CD33, CD63,
CD69, CD70, CD81, CDK1, CDC25A, CDK2, CDK4, CDK6, CDKN1A, CDKN1C, CENPF, CETN2, CETN3, CCR6, CMM, CNR1, COL1A2, COL5A1, KLF6, COX8A, CPA1, CLDN7, CRHR1, CRYAB, CSF3,
VCAN, CCN2, CTLA4, CX3CR1, CXADR, CYC1, CYP1A1, CYP1B1, CYP19A1, DAB2, CD55, DCT, DCX, GADD45A, DDX3X, DEFA5, DEFB1, DHCR24, DMD, DPP4, DRD1, DSP, DUSP2, DVL3, EDNRA,
EIF4A1, EIF4E, EIF4G1, EIF5A, ELAVL1, ELAVL4, ENG, ENO2, EPAS1, EPHA1, EPO, ERBB4, ERCC2, ERCC4, ERCC5, ETFA, ETS1, F3, F13A1, FAP, FBLN1, FASN, FCER1G, FCGR3A, FCGR3B,
FGF13, FGFR1, FLT1, FOLR1, GABPA, GAPDH, GCG, GH1, GJB2, GLI1, GNRHR, GOT2, GPX1, GRB2, GSC2, GSTM3, HFE, HGF, HLA-A, HLA-DQB1, HLA-DRB1, HNRNPC, HOXA@, HOXA3, HOXA7,
HOXA10, HOXD@, HPRT1, HRAS, HSF1, IFNA2, IFNB1, IGF1R, IGFBP2, IGFBP6, IGFBP7, IL2, IL13, IDO1, ING2, INS, ITGA3, ITGB1, JAK1, JAK2, JAK3, KCNMA1, KIF11, KIFC1, KRAS,
LEP, LGALS1, CYP4F3, LTBP2, SMAD1, SMAD2, MAPT, MCM3, MCM4, MCM5, MCM6, MDK, MDM4, MEIS1, MET, CD99, MME, MMP1, MMP11, ABCC1, MSH3, MSN, MT-CO1, MTR, MUC4,
MMUT, MUTYH, NBN, NFE2L2, NFKB1, NME1, NOS1, NOS3, NPY2R, NT5E, OMD, OGN, OPHN1, SERPINE1, PAK1, PRKN, PAX5, PDGFA, PDGFRA, PGF, PLA2G1B, PLA2G2A, PODXL, POLD1, PPARA,
PPID, PTPA, PRELP, PRKCD, MAPK8, PRL, PRLR, PROP1, KLK6, PTBP1, PTCH1, PTGER4, PTGS1, PTHLH, PTK2, PTPRC, RAC3, RANBP2, RDX, RFC1, ROS1, S100A4, S100A6, S100A10, SAI1,
CX3CL1, SET, SFRP4, SGK1, PMEL, SIX1, SMARCA1, FSCN1, SOAT1, SOD3, SOX10, SP100, TCEA1, ZEB1, TCF12, TCN2, TDO2, TGFB3, THY1, NKX2-1, TJP1, TLE3, TLR4, CLDN5, TNF,
TRP-AGG2-6, TTR, HIRA, TXN, TXNRD1, TYK2, TYMS, UCHL1, UCN, VDAC2, VDR, VHL, EZR, VIP, TRPV1, WT1, XDH, YY1, PLA2G7, TFPI2, PSCA, TCL1A, CLTCL1, ARID1A, AXIN1,
PLA2G6, TAGLN2, RASAL1, PPM1D, LMO4, LGR5, PSMG1, TP63, TNKS, ADAM23, IL18R1, CFLAR, PROM1, AIP, CLDN1, LARGE1, SRSF11, CD163, ADIPOQ, AKAP12, PIEZO1, KIF14, HNRNPDL, ABCC5, DNM1L,
TSPAN2, PPIF, KIF20A, EBI3, MSLN, MRPL28, OGA, NES, SUB1, RALBP1, UBE2C, CORO1A, SEC31A, SYNM, RPL13A, SRRM2, TSPAN12, SMUG1, SNHG1, KIF4A, PART1, EGFL6, TIPARP, DKK3, RBMS3,
TMEM97, SETD2, NXT1, RACGAP1, BICRA, KCNIP3, EXOSC3, WWOX, ARID4B, DPP8, SMG8, NDC1, DIABLO, PNO1, ADAMTSL3, TXNDC16, TRPV4, LRRC4, VSIR, PDLIM2, MMP25, NDRG4, MLPH, HMGN5, MUL1,
RHBDF2, CAMKMT, KCNH6, MAP1LC3B, SESN2, BRIP1, DOT1L, MAK16, SLC25A21, DPP9, NEK9, MTDH, FAT3, RBM45, PLB1, CBLL2, CDC50B, TRPV3, IDO2, DHFR2, ZBTB7C, TUBB, C10orf53, H19, ZAR1,
LINC01194, MIR145, MIR190A, MIR205, MIR21, MIR34A, MIR335, PGR-AS1, LINC02210-CRHR1, MNS16A, H3P9, H3P47

Disease: Meningioma
UMLS: C0025286
